# H3K4me1_Neurosphere Cultured Cells Ganglionic Eminence Derived

Organism: Homo sapiens
Source: Harmonizome dataset Roadmap Epigenomics Histone Modification Site Profiles
Set type: histone modification site profile
Association: gene-histone modification site profile associations by modification of histone near gene in cell or tissue
Measurement: histone DNA-binding by ChIP-seq

Genes (2167):
CCDC13, COXFA4L3, ATG9A, HSD11B1L, DDIT4L, HNRNPAB, GPR83, FBXO27, CHEK2, MYOF, CCKAR, CYP4X1, APOBEC3D, ETF1, ITGB4, FIBP, BMP8A, FDPS, FGGY, MTHFR, MIR3115, ADGRG2, FAM50B, NECAB3, LCTL,
GLRA3, BEAN1, ITPKA, CCDC178, CHSY3, HCST, CRIP3, GREM1, MAN1B1, LY6S-AS1, KLHL35, EEF2KMT, DAPL1, CAND2, MX1, CYP39A1, CTNNA2, MYBPC2, DOCK5, MOCS3, GUSBP4, F11R, MIR1908, IL10RA, APBB2,
HRH2, NDST3, CLSTN3, ARHGAP42, DHRS4, LAMTOR5, ECHDC3, SACK1H, BFAR, CNOT3, MFSD8, UQCC4, EFCAB7, ERVMER34-1, CALB2, NDC80, CDH4, GJD2, CLCN6, GJA4, GLRA1, LINS1, HMGXB3, COL15A1, APOBEC3C,
BAALC, MYH2, NFYA, GGN, FGFR1OP2, HCG25, CSNK1G2, DMAC2L, HOGA1, BCL2L12, ART3, DEMA1, MARK2P9, NOTO, ELP3, DNAI7, ANPEP, LOC284837, EMX1, KCNC3, NFKBIZ, H2AC8, LRRCC1, CHRM5, CITED4,
CTSC, NTSR2, ENPP4, FBXO41, FLJ21408, BTD, BAHD1, HEBP1, IPO11, C11ORF48, INO80D, ANKRD2, MTRR, LOC643201, LRRC42, ANK1, CSK, FAM76B, FGF4, GLB1L2, HAUS5, FGF10, CTSA, SPMIP4, G6PD,
INSYN2A, CLYBL, H1-10, DAPK2, NT5DC1, MIR4309, NRK, IGSF1, MLF1, CGNL1, MAP3K6, ERICH6, IARS1, ADAM8, ATP2A1, IQCE, LAMA2, DCAF13, ADAMTS18, DNAJC28, BRAP, MICOS13, DACT2, MIR4469, FOXRED1,
CHD8, PALS2, MIR4738, EXPH5, HS3ST2, BAP1, LRRK1, ABLIM2, FGF18, BACE1, DUOXA2, LRRK2, FGFR3, C1orf174, MPHOSPH10, LOC728819, ERICH3, BACC1, NIF3L1, MITD1, CCDC180, CAPN15, LOC344967, ADCK2, GNPAT,
EPAS1, ATF1, NIT1, MIS12, NTN4, CAPS2, ADK, ETNK2, HEBP2, LOC145845, NEK9, FOXF1, LY6E-DT, KIF12, FAM216A, CCNA1, EFNB3, LOC100132146, ACYP2, MBLAC2, ANKUB1, CH25H, LARP6, H2AC6, DRG2,
LRRC47, DTWD1, AVIL, C10orf53, HRH3, KIAA0825, EXD3, EFHB, KCNK5, FGF20, DOCK3, ADCK5, FBXO4, IKZF3, ANKS1B, IGF2BP1, CHIA, IFI44L, DERA, NARS2, CERKL, CA5B, MIR4434, FRAS1, FAM151B,
AGAP11, ISG20, C1RL-AS1, DUS2, FIGLA, PPDPFL, CCDC83, AMN1, FAM89A, ELFN2, ERAP1, FUCA1, GABRD, LGR5, C5orf22, LOC389247, GBX1, NABP1, KRT7, FBXO22, MIR1-1HG, GKAP1, GNMT, FREM3, LACTB,
LOC100289495, BBS12, ERC2, IGLON5, COLEC12, GABRE, LRP10, LINC00862, CA13, HSDL2, DHODH, M1AP, BATF3, KCNH8, CREG1, GLDN, IFT88, FAM201A, MANBA, DESI1, INTS13, MIR3665, MEOX2, MPV17, ERICH6B,
DPH3, ARHGAP12, MIR3173, CES3, GALNT4, CXCL6, LOC152225, SLC49A4, CIRSR, MSRB3, LRRC8C-DT, COQ9, ENPP1, N4BP2L1, CRLS1, DENND10, MCTS2, LOC339803, ANO10, FAM229B, APMAP, ARFRP1, LONRF2, ATP9B, LHFPL5,
FBXW9, GABRG1, CER1, TOP6BL, ARPC4-TTLL3, NOL10, MTO1, SLC49A3, GRM8, HMCN1, CCDC3, FLNA, CMC4, C16orf46, NPM3, MRPL47, IGF1, ATP13A2, LRRC46, FOXE1, GPN1, CFAP61, H2AC17, DPP3, L3MBTL1,
MOB3B, MIR3186, ERG28, DNASE1L1, MYO6, IKZF1, HIGD2B, ATP5PF, EPB41L4A, COLGALT1, BRIX1, CILK1, CRYBG1, CFAP77, BCL7B, CRYBA1, COA4, LRFN2, GMIP, PRMT2IP, CRB3, TEPSIN, MBOAT7, COL4A5, KLHL40,
ARMC6, GALNS, CRISPLD2, GALNT16, LRRC3, MMP24, LTB4R2, CFAP69, CPN2, BATF, HDAC6, CDYL2, COL25A1, GFRA3, AHCY, ARL6, ITGB3, HERC3, AK9, LINC00475, COL11A1, MRPL11, AOX1, CD8A, ARSK,
HLCS, GNPNAT1, SANBR, NINJ2, ADAMTS5, DLC1, LTV1, CLIC2, MED10, FERRY3, GBE1, MECOM, MIR152, MED11, CLVS1, TEDC2, MRPL30, MINDY1, CARD19, DNAH9, CARMN, MYOM3, LOC392232, LOC100505912, GNG3,
POLR1G, CREG2, APBA2, MPI, H2BP1, EIF2AK2, NUB1, MCEE, LMNTD1, ACSM3, NKX6-1, DRAM2, DEGS2, LOC100131347, CTDSPL, HCG4, ERCC8, EMID1, ERLIN1, DENND2C, KY, GJB2, AP4B1, IGHMBP2, KCNS3,
CBX3P2, BAZ1B, LRRC70, HDC, FXYD2, ALDH9A1, DNAI2, CLEC2L, CNTN6, ANKRD18B, AK8, FLT3, HSF2BP, LOC729609, BYSL, CCDC9B, DHX30, MIR10B, CLEC18C, NRGN, FRS3, IRX3, GPR62, GPR151, ITGA3,
LINC00115, DOCK9, FRRS1L, LOC220729, C8orf44-SGK3, MRPL4, CXCL5, TEKTL1, ANKFN1, IER3IP1, MCTP1, NHSL2, ALDH1A3, CEP135, EXOC8, KRTAP10-6, BEST1, CR2, COL6A5, LMNTD2, MAN2C1, CHMP4C, BTBD7, DNAAF2, CALHM6,
ADAMTS7, FOXL2, GHR, ACADS, DVL3, KIAA0586, GCC1, COBLL1, ADAMTS20, METTL16, APOA1, LOC653486, CEP97, ENTPD8, BRME1, AP3M1, FAM20C, CXCR4, FBXO8, GPR156, IRAG1, CYP27A1, ARV1, ABHD12B, HEATR5B,
BROX, AMDHD1, ELMOD3, AKAIN1, IDNK, DHFR, FRMPD1, LINC02913, HSD11B1, FRMD3, ALDH5A1, ERI2, FSIP2, ARSD, ATP2A3, BOLA3, TENT5C, CEL, FAM161A, A2ML1, GPR139, ANKRD13D, IFIH1, ERCC3, MIR4792,
ARRDC1, COL18A1, IFT20, METTL6, COL26A1, ARPC4, CUTC, DLEU7, LPL, LOC100289650, MANSC1, DAAM2, NIPSNAP3B, NPTX1, HSD52, DCAF12L2, HTR7P1, MED16, EIF1B, KIAA1217, LOC389705, FLJ30679, HMBOX1, FSAF1, CHGB,
CNRIP1, DOCK2, ELP5, INAFM1, MIR19A, NEFM, IER2, LMO1, ASAH2B, HIRIP3, MIR623, GLIPR1, HCK, EXOC7, NCOR1, GPR161, MET, LOC442497, MC4R, NSMCE2, ADGRB1, FAM3B, DLX5, CORO2A, GDPD5,
ITIH5, NEIL2, ELN, KCNK13, ICAM1, CISH, FCN2, FGF7, ELAVL4, ANKRD18DP, ITPR1, ACAN, FANCB, ODR4, DRC4, FA2H, GARIN2, NT5DC2, GFRA1, GET4, CHRNB2, MAGI2, MIR128-1, BCO1, ABCB7,
GLT8D2, LCN9, HEPN1, MIR3978, AZGP1, BBS5, IGFBP4, ALKAL1, DMPK, TMEM250, FBH1, MRPL53, AKR7A3, ESX1, LYPD3, NPPA, HRCT1, MME, MRPL1, DNAH5, QNG1, HDHD3, FSTL5, COG1, GPR18,
METTL4, ACACA, EPHA3, HSPA6, GRHL2, LOC100506023, FADS6, DPPA4, TMT1A, AHI1-DT, ACOT8, DRAM1, NR2C2AP, MIR3656, MEIOB, BEGAIN, GPR107, HSCB, FAM66B, MIR1257, CARTPT, GOLT1A, ISG20L2, ANKRD28, ACOT4,
NAA60, ADH4, ARMC3, NRG3, ACVR1C, MARCHF1, NPHP1, MTCP1, LUM, NOP14, ENPP5, HPS4, DCLRE1A, LOC644145, APCDD1, CPED1, KDSR, CNTNAP2, NAP1L2, CDK11A, CD55, CASQ1, BCAS3, HLA-H, ADGRV1,
CYP4F12, GLI4, FOXH1, ACTR6, GLMN, KCNN2, LIMS2, CENPN, ATP5F1E, ATG4D, GPR12, ADAMTS16, LOC100134868, LOC286189, KIAA0319, LOC100128398, ADRB2, GPN3, CHST4, DSCC1, LOC283683, KIF6, FAM241B, SPACA9, CCDC81,
MEIOC, MORN2, LOC389033, ALKBH6, CACNA1A, LOC284080, MSC, IGFL4, PLAAT5, CEP89, B3GALT5-AS1, MFF, DYNLT3, DMRT2, LINC00327, CHFR, CDH18, CACNA1H, MIR377, MAPKAPK5-AS1, BIK, IL4R, AVPR1B, EMILIN1, GK3,
CIAO2B, FER1L6-AS1, GPR75-ASB3, FAM32A, CFAP263, C1orf74, EXO5, CDK11B, AGBL4, LINC02880, BRCC3, EPHB6, FAM89B, FAM117B, AIDA, NOC4L, ANG, MUL1, LOC100499489, MARVELD1, LNPK, MAP1LC3C, LOC200726, MIR3662, CEP126,
HSD17B14, KDM7A, MIR199B, GPATCH1, BMPER, MAU2, GTF2H3, IGF2, FOXL2NB, LRRC36, DCLRE1B, HMGCLL1, CYYR1, ANKRD20A5P, NEIL1, FAM168B, JPH2, FAM120A, EEF1A2, COL24A1, BDKRB2, LOC100506713, BRAF, MZT1, EIF5B,
CEP70, CDK10, LOC440700, MASTL, ARPC1B, MIR128-2, MATK, CNTN1, COPS7B, BICDL1, GRTP1, CLK2, METTL25, HPSE, C5orf52, LOC155060, ABCA2, ALDH1A2, GIMAP2, MIR4749, FOXD2, GRM2, CFAP65, HTR5A, MIR4790,
NAALAD2, ISOC1, ATP6V1E2, IL2RB, HS3ST4, RTL10, ESM1, MFSD6L, IGFBP3, BOLL, MIR34C, CTXN2, DDX27, GALNTL6, ESRP2, PRXL2C, GSTTP2, H1-3, APOC1, MIR193B, EEF1AKMT2, EIF2B5, BANF2, BICC1, ADAMTS19,
MIR210, ALG6, NOP53, KIAA1143, M6PR, COL7A1, LOC100379224, GLRA2, CATSPERT, HAR1A, MLLT6, APOOL, KCNK3, DEUP1, GAB2, ISOC2, KCNJ3, LINC00473, LRRC27, LOC100506368, DNAJC14, MCM3, GPR183, FBLIM1, CEBPA,
DOC2A, DPYSL3, IL12A, FAM227B, ACOX3, SPINDOC, MGC12916, FSD1L, LRRC34, GAL3ST1, IL1RAPL1, CDC123, CABCOCO1, CDKL2, CELF3, MAP1LC3B2, DNAAF11, ARHGAP32, MAPK8IP2, CBY1, MRPL28, BUD13, FAS, COL4A4, LRP1B,
KHDRBS2, LOC286059, TOGARAM1, BRCA2, ANKRD6, DAW1, LOC148709, LEP, NEK10, ANAPC16, NSL1, KLK13, APOE, ALG5, CDH5, BTBD8, ACSL1, C1S, ATG2B, EGR3, LIMK2, ISY1, IBA57, NMBR, FOXS1,
FXN, HID1, GCC2, CENPP, FGD6, EPHA6, ISM2, GPAT3, CYP46A1, MMAA, ESYT3, APBA3, BCKDK, NCK1, FMO4, LOC644554, LOC645513, CCDC138, CIMIP2A, ACAP2, MIR4767, MMAB, AIMP1, LINC03040, FAM167A-AS1,
DUOX1, CXADR, CFAP144, IFI30, MRPL23-AS1, FAM184B, GREM2, LOC100507250, CCDC185, ICOSLG, MIPOL1, ECRG4, FCSK, CR1L, CCDC127, CYP2J2, CYB5R2, CD34, LRRIQ1, LINC01550, HDAC9, LYAR, NICOL1, A4GALT, DNAH12,
LIMA1, ATP9A, INPP1, ATP8B2, ADRA1A, MPZL3, ARFIP1, GLT1D1, BCRP3, GCOM1, ABHD11, ETFRF1, KCP, NPL, ANAPC4, DPY19L3, ADAM11, KCTD11, ATP10D, EDN1, BRICD5, GRIP2, CLEC3B, NAGPA, NOL7,
DHX32, EXOSC6, CEP15, EIF3I, CIB1, CDRT15P3, ITGA5, NT5C3B, CLEC16A, MIR4780, GALNT3, EGFL6, GPR39, FAM171A1, NSUN5, PCOTH, ACY3, FAM81A, AUP1, DLX3, ARHGAP11B, CFAP161, METTL15, HAUS3, ASB7,
BOLA3-DT, NSUN2, EML5, CRYGD, POU2AF3, CENPF, GABRP, KCTD19, CES1, CD274, METTL18, HYKK, ECEL1P2, ABI3, NPHS2, NEK3, ANKDD1A, AJAP1, NRF1, FBXO16, COQ3, DIRAS2, NKIRAS1, MAD2L1, EIF2A,
METRN, LONRF3, HPN, ARHGAP10, AGER, ELOVL7, CA8, MED6, LIPT1, ARPP21, DNAJC19, MRPL9, CCDC62, MARVELD2, HOXD13, ZNF473CR, MIR4677, SLF1, ART5, MRPL43, DNAJB5, KIAA1755, HOXA2, CREB3, CPVL,
F2RL3, NEFL, COLEC11, C11orf71, CCDC169, ITGB3BP, CFAP53, PLPPR1, CSTF2, ANKRD20A11P, CFAP57, WASHC2C, MEX3D, KCNA4, KLHL36, EPO, CRX, CCM2, MYT1, MORC2, KCNA6, GTF2H1, GABRA2, GPR152, LPIN1,
DBF4B, MBTPS2, FBXL21P, LOC646999, MT1JP, ARHGAP6, GUCY1A2, IMPA1, MIR4453HG, LDLRAP1, FST, HACD4, MAP3K5, MIX23, NDST1, CAMK1G, APBB1IP, ELP4, BCO2, MIR618, FERD3L, KIAA1191, PSME3IP1, PRXL2B, NDRG4,
FSBP, HEATR4, LMBR1, EAF1, GIPC1, ASIC4, NFE2, LYPD6, CDH3, HEY2, CCDC121, H1-10-AS1, LRRC38, CUEDC1, CDCA3, NEBL, CES1P1, CALCB, HTR2A, PATJ, CHRNB4, ADRA1D, LOC100130705, NOC2L, DLX1,
MAGOH, CISD2, ARF1, ATP8A1, MYO3B, DNASE2B, CEP76, ACSL6, FBXO39, ITIH6, CENPS-CORT, PEAK3, BCKDHA, NGDN, KIAA0232, FBXL15, RETREG1, ANKRD9, CDC25A, C8orf44, CCT4, HES1, ATXN7, AGPAT2, GADD45G,
DUT, IFT38, GATA4, NIPSNAP1, MAGEH1, DISP1, GPR75, NICN1, KLF8, MRPS30, KCNA1, GALNT9, GUSBP5, COL4A3, CIC, LOC100505666, NGB, CCZ1B, JMJD7-PLA2G4B, MIR424, KCNQ1, BHMT2, CARF, CYB5R1, DNPEP,
EDA, FRMPD4, HECTD2, ODAD3, DIRAS1, ALOX5, DOC2GP, CLEC11A, GPATCH11, DRC2, MST1, CIDEA, LACC1, NME9, AHSA1, C5orf63, KCNB2, FKBP3, GPR176, NTS, HARS2, CST3, COQ7, MASP1, APLF,
HAPLN1, DENND10P1, CLPSL2, NKX3-1, CIROZ, HSD17B3, ANKRA2, DNAJC10, H2BC4, MYL6, CCDC149, LIX1L, CERCAM, CCNO, CEP290, CGN, MMD, AQP3, NFATC2, KCNS2, EFHC1, NFKBID, LOC81691, DGAT2, LCN8,
FAM124B, NMNAT2, FAM110C, FHOD3, MYLK3, CERT1, HSPA14, CCDC38, CACNB2, IFI6, LSR, LRFN4, NPR2, MSX2, GON7, DMGDH, KCNK1, ATP5MJ, NKAIN2, EREG, CMKLR2, AMBRA1, IKZF5, C3orf52, HES3,
MIR148A, CFAP299, INSR, INGX, FUT1, COQ5, DKK1, GRPEL1, LINC00324, RBIS, EID2, MARK1, ASF1A, CKAP2, LINC01621, AP4E1, BHMT, EMBP1, NFIB, MAB21L1, MOXD1, MATN3, CFAP68, DUOX2, BIRC3,
FGL2, IZUMO1, ASPHD1, HMGCL, IKBKB, CHP2, DPY30, HTR3A, LLGL2, LOC100288974, KIF16B, SLC75A1, NEO1, CIMIP2B, CACTIN-AS1, H3C6, ANKS1A, MIR185, LOC100506178, NIPAL2, ENTPD5, CHCHD6, AXDND1, CPAMD8, ACAD8,
AK5, LOC100270746, ATM, MTFR2, MMRN2, MDK, NKAPL, GRINA, LOXL1, EGR4, NDUFAF8, FDX2, CFAP126, ISY1-RAB43, MRPS12, DOCK8, MCM8, ABO, CIB2, KCNA5, VCF2, CCN2, MIR1284, CLXN, KIAA0513,
LOC100288069, BORA, CNTNAP5, WASHC5, LRATD2, CEP57L1, LOC648987, MCFD2, LNP1, VXN, AP3S1, IRAG2, CAMK2N2, APOBEC3F, FOXP1, CRELD2, B3GAT3, GRIN1, LINC00523, DNAH14, HMX1, MCOLN3, MARCHF11, CRYGN, DDO,
ANKMY2, GDAP2, C8orf33, NKX2-2, DRG1, NMRK2, HPS5, HYAL3, ADAM12, BPIFB1, N4BP2, MED23, F11, GNGT2, ASCL1, AFF1, LINC00339, CRTAC1, NDUFA11, HLA-L, DCAF12L1, CACNA1D, GAS5, HEATR6, CCNK,
NKX2-3, CNST, CATIP, MFSD6, SACK1G, MIR4787, BBS4, GLRX5, ANO8, FRZB, ICA1L, CACNA2D3, DPH5, ECI1, HSPD1, CNTNAP4, CFAP91, BEND4, GADL1, NPPC, MIR193A, GTPBP4, NOL8, MELTF, SLC67A2,
COPG2, MPP1, ATG5, C3orf80, MRPL21, CD72, KLK6, GUCY2D, DLK1, ATOX1, MT1DP, AIG1, ANXA7, GHRLOS, LYSMD3, KANK1, MTRFR, ERN2, GTPBP1, ADGB, INA, MGMT, LOC283070, ADRA2C, IL15,
ETS2, DOK6, CFAP210, CELF6, ACAD10, DLAT, NNT, LSG1, ALG14, DNMT1, MRPL57, DENND6B, LNX1, BAIAP2L1, ANK3, CC2D1B, MAP3K9, CCDC152, DHRS4L2, DKK4, CKLF, ITGA11, ACCS, CSPP1, DERL2,
NOP9, CLUL1, MIOS, BMAL2, GPRC5A, MRS2, ARIH2OS, MLNR, FAM135B, CYP4F11, MAP3K21, DYNLRB2, HSPA4, COX15, NSMCE1, GPC5, LMTK1, GABRA5, MOSPD2, ATAD3B, FZD9, EFHD1, EML1, CHST14, LINC00320,
RAMAC, DIAPH3, LY6E, MARCKSL1, HSPBAP1, FGF12, AIMP2, GGT5, FMNL1, RADX, MCMDC2, LINC01547, DUSP23, DNAAF3, MIR18A, LOC100505918, CDNF, DIP2A, ARSA, VSIR, DAO, H2AX, BCAP31, CRACR2A, BRD1,
CHMP3, IPO8, GPR137C, ADAT2, IFT57, BCS1L, CIBAR1-DT, HECW1, CDK5RAP2, USF3, FKTN, MIR4705, KIRREL3, AHI1, DNAJC3, KIF19, CAPSL, EDEM2, L2HGDH, KANK4, NPAS2, LCA5, IL17D, APOC3, KCNJ4,
DMRTA2, KLHDC4, FARS2, LINC02381, BIRC2, DGKK, COX10, FBXO25, ANKEF1, CKLF-CMTM1, GCLC, CEP72, MPP3, ELP2, INTS1, HENMT1, IMMP1L, FXYD3, ALDH3A2, COL28A1, CFAP47, ANKRD39, EVC, CEP152, GEMIN6,
LRWD1, CALB1, FERMT3, FOXI3, CLIP4, NDUFAF1, LINC02872, NADK, CNPY2, AKTIP, HOXB5, ERBB2, EIF3K, CDH8, EIF4E3, GOLGA5, NCAPD3, FAM86B2, CABYR, CES2, LOC440896, FER, DBX1, DSN1, ADARB2,
MRPS17, EGFLAM, NGLY1, ACBD5, SLC60A1, NLRX1, FLT4, METTL14, KIF5A, SLIRP-OT1, KDF1, DMRTA1, AVEN, F5, AGT, CYP4F22, DHDDS, MSX2P1, INPP4B, ADAMTSL3, NDRG1, FNTA, FOXI2, DDX60, CIDECP1,
B4GALT6, DPCD, CTNNBL1, LDAH, KCNG4, NKAP, CDCP2, MIR4429, ACADSB, EBF2, ACTR10, HYDIN, HGF, ABCD1, LINC00488, GOLGA7B, KIF15, MIR155, HIGD2A, DENND4A, DHX57, IQSEC3, ERGIC3, CENATAC, NAPEPLD,
CABLES2, ERICH5, MICAL2, NIPAL1, CMTM8, DNAH8, EBNA1BP2, ANKRD16, KCNK12, BABAM2, LRP2, JMJD1C, CAV2, MELTF-AS1, JPH3, MAFB, CCN3, GBP4, DDX28, BTF3, GPR78, NCDN, APOBEC3G, MEF2A, KANSL3,
FAM218A, CFAP90, CCDC122, DHDH, CRIPT, KARS1, KCNV1, KLRG2, ANXA2P2, GPALPP1, ALYREF, LOC440461, NPHP3-AS1, NTMT1, ACADL, NEUROG3, HAP1, GJA5, CARD9, LURAP1L, KCNK9, KLF14, BTBD10, FAM20A, MIR31HG,
MIR3196, FBXO17, FAM86EP, GALR1, MIR17, CXCL1, MGARP, NPHP3-ACAD11, ALX1, LYRM4, GUCY2EP, BNC2, LEFTY2, HAAO, CYBA, CYP4V2, DRD2, H4C3, HAX1, LSM3, NRIP3, KGD4, GPR50, FBXW10B, GALC,
VMA22, CLDN1, LINC00336, C12orf60, CBX8, JAG2, HS6ST3, IQGAP3, EIF5, CD109, HELQ, EPHB2, ESRRG, CIART, EBI3, QTMAN, SHISAL2B, HTR1E, MIR2117, ANKRD36, NTPCR, GPR6, BZW2, ABCA15P, GLE1,
ABHD18, LOC100506314, GET3, MICAL1, NCBP2, DHX38, GIPC2, KBTBD11, LOC440040, FAM43A, MRRF, MRPS18C, GCNT2, AAMP, MT1F, DTNA, FICD, MAPK9, MRE11, CENPS, ADAM33, B3GALNT1, MYZAP, SPMIP5, ABCC13,
EMP1, ENDOU, MCHR2, ADAM5, ARMCX6, CCL25, MMP10, HYI, CPAP, HACL1, GLI1, AGK, ADPGK, LRRC8E, MIR4289, AFMID, KRT18, ITGA1, DYNC2LI1, NGF, FRMPD2, C4orf36, ABTB1, KATNAL2, ATG10,
NOXA1, ANKRD26, NPPB, BHLHE23, MIR3936HG, HPGD, APPL1, LPAR3, KCNB1, C1orf50, CDKN2D, CCDC171, CFAP43, FILIP1, NAA80, FTO, WASHC2A, AASDHPPT, FGF1, EFCAB13, LAMB2, MIR184, LOC644172, OTULINL, PCARE,
KIF18A, KCNQ5, AURKAIP1, NPHP3, BRD3OS, MBD4, HECW2, DCUN1D2, DNLZ, H2BC17, GOT1L1, CTC1, INO80E, KBTBD3, CFAP74, NCKIPSD, DEF8, MYCBP2, NBL1, FGFBP2, CCDC59, LOC100130950, AVPI1, CCDC150, FOXM1,
GALNT13, HOXB13, BCCIP, CHMP5, BMP3, ARPC1A, FYB2, GMDS, FAM86DP, GNPDA1, CHKA, C7orf57, CD1D, DDX12P, MXD1, MIR3935, FLYWCH2, YJU2, CA3, COL13A1, ANKRD36BP2, NDUFAF2, MIR3660, ADCY2, SPRING1,
DCBLD1, CDK19, CPNE5, CHI3L2, ADPRH, MIR4720, KCNAB1, AGBL2, GTF2H2C_2, IRF8, SACK1B, ADGRA1, ACHE, FAM107A, IRX6, C4orf51, BMI1, LOC100505715, GRIP1, GUCD1, CDS1, FBXL6, CCDC74B, COL21A1, ELAPOR2,
ERAL1, MIR3198-2, HEMK1, NPFFR1, KLHL18, KCNH1, CCDC124, FREY1, HERC6, ITGA8, CFAP221, ESPN, FNDC4, AKAP1, KCTD7, MIR125B2, MIR4783, BTF3P11, EVL, ANKRD34C, COMTD1, PLPPR3, MESTIT1, CC2D2B, GABRG2,
HMMR, CIAPIN1, ADAT1, MIR155HG, NPAT, KLF4, LOC285626, CAMTA2, NPPA-AS1, GRHL3, C3orf49, GSDMD, SPMIP3, ATP5PD, GNAL, KIF1A, LVRN, MED20, CCDC92, BBOF1, FGF14, EID3, FKBP15, LYSMD1, AGPAT3,
NDUFV1, CCDC170, CYP2S1, NT5M, NPY2R, GDAP1L1, CETN4P, CCBE1, GPR27, MYH6, CNOT4, MIR503, KATNIP, MCM5, NDUFB5, ANAPC11, ARHGAP20, MYRIP, CALML4, GRK4, SHFL, ABCC8, DMRT1, MTNAP1, CCDC191,
BLVRB, LINC00323, PRXL2A, MCM3AP, LOC100507564, LINC00092, GRIN2D, ARHGAP24, KCNC4, CT62, CMAHP, FLJ36777, NUBP1, ATP5ME, ELOVL3, DRD1, HDAC3, FASTKD3, DIRAS3, CDK16, CSAD, CXCL2, COPB2, LENG1, ARHGAP44,
MMP2, CCDC39, CLDN3, MIR199A2, BTBD9, BRF1, NMU, FUCA2, F13A1, LPIN2, LOC100631378, LRCH4, LOC100506746, COQ6, ERAP2, CDH19, ACOXL, EID1, CDV3, ENO4, NEAT1, KIAA0319L, MPV17L, CD8B, GMNC,
H3C3, HMSD, CCSER1, ERH, GNRHR2, GATA5, SLEAR, ABT1, FAM47E-STBD1, EOLA1, TWNK, CD58, MAB21L2, LOC440117, MTIF2, GLP1R, NCOA7, NAT10, LOC100128239, DHX29, GDF5, EIF2B1, LRPPRC, JMJD7, ANKRD31,
CHST2, FHIP1A, FMO2, ATP8A2, EGFEM1P, MPC2, KCNG3, ELAVL3, DGCR6L, KNCN, CFAP300, LOC653653, MAP3K13, MIR933, C18orf54, NPBWR1, NQO1, COIL, CCDC169-SOHLH2, MORN1, ATXN1L, KCNMA1, LOC339807, EEF1DP3, MRAP2,
DACH2, KIF9, APOBEC3B, CFAP45, CPNE9, CAST, AKR1B1, FAAP100, CMPK2, LRRFIP2, EMC7, EFNA5, CLN8, KRT19, GRP, LZIC, CFTR, SYNE3, CTU2, DLEC1, MIR548AD, GOLT1B, ESRP1, SMIM26, LRRTM1,
CARINH, MLXIPL, LOC100506083, ENKUR, MIR1258, KCNIP4, FBXO40, KCNJ9, ARHGAP26, NALF2, FIG4, ACOX1, CTSZ, LOC113230, DRC7, FBXO48, NIPAL3, ASCC1, ETV7, MYOCD, CCDC22, DOP1A, DDX51, LRRC8C, CIMIP6,
CECR7, LINC00310, GFRA2, CCDC69, COL14A1, HDGFL2, CAMSAP1, CTDP1, CR1, ABCG2, DNAJB14, C14orf39, BATF2, FABP6, APOB, ATG16L2, LOC100129620, LOC100128714, FAM161B, B4GALNT2, ADGRL4, FBXL20, ELP6, ADRA2B, AIRIM,
MIR614, ARVCF, DZANK1, FAM162B, EIF4E2, GJA3, ASB3, BTN3A2, NDUFA7, IL5RA, HLA-E, BCAM, NDRG2, MBD6, KIAA0040, IRF2BP2, CENPH, IL21R, GAS7, NCCRP1, CIBAR1, MIR3154, GAPVD1, TRMO, LAMA3,
MIR3649, CLUH, LRRC37A3, BTBD6, CXCL3, GRM6, GABRA3, MADD, HAS1, FNDC5, NPY5R, GIN1, CA11, ETV1, ANKRD49, CPNE7, NAPRT
